Organism: Schizosaccharomyces pombe
Source: Gene Ontology annotations
Aspect: cellular component
Evidence codes: IBA biological aspect of ancestor; IDA direct assay; IEA electronic annotation; ISO sequence orthology

Genes annotated directly (5):
- prp11 (ATP-dependent RNA helicase Prp11): part of, IDA PMID:14713954
- bpb1 (zinc finger-splicing factor Bpb1): part of, IDA PMID:12374752
- uaf2 (U2 auxiliary factor small subunit Uaf2): part of, IDA PMID:12374752
- usp103 (U1 snRNP-associated protein Usp103): part of, ISO; IEA
- prp2 (U2 small nuclear RNA auxiliary factor small subunit, U2AF-59): part of, IDA PMID:12374752; IBA

Genes annotated directly: part of, IBA (11):
lsm7, sap62, sap114, usp101, prp40, dre4, luc7, prp39, prp10, smg1, smb1

Genes annotated directly: part of, ISO (16):
cxr1, sme1, sap49, usp102, msl1, cwf4, sap61, sap145, syf2, smd3, smd2, lea1, prp12, usp107, smd1, cwf3

GO term: U2-type prespliceosome
A spliceosomal complex that is formed by association of the 5' splice site with the U1 snRNP, while the branch point sequence is recognized by the U2 snRNP. The prespliceosome includes many proteins in addition to those found in the U1 and U2 snRNPs. Commitment to a given pair of 5' and 3' splice sites occurs at the time of prespliceosome formation.
Identifier: GO:0071004
Synonyms: major prespliceosome
Parent terms: is a U2-type spliceosomal complex; is a prespliceosome
